Set: isthmic liminal reticular area
Species: Mus musculus
Database: Enrichr library Allen Brain Atlas
Set type: genes expressed above or below the brain average in a brain structure
Resource: http://www.brain-map.org/

Up-regulated or higher (301):
Adgrg6, Por, Stac, Stc2, Tex13b, Cep290, Dhx35, Cfap184, Batf, Zfp90, Rps18, Carmil3, Rufy1, Ptger2, Thoc3, Egflam, Pwwp2b, Arhgef18, Tacr2, Col1a2, Glul, Ddx51, S100a14, ZNF420, Sc5d,
Col15a1, Slc10a4, Coxfa4l2, Ube2u, Cyb5d1, Kctd4, Areg, Unc13c, Fam3b, Fchsd2, Sema7a, Exosc5, Shroom4, Kcnk5, Saxo6, Or51d1, ZNF449, Epc2, Wtap, C19ORF45, Rgs9bp, Diaph1, Nol12, Xkr6, Mogs,
Ufd1, Hmgcll1, Ogg1, Atp8b3, Aida, Fbxo5, Bud23, Klk10, Lrrc24, Arhgef40, Vsx1, Gng11, Igsf10, Abca1, Ltb, Ptrh1, St6galnac1, Zfp526, Gpld1, Galm, Oas2, Itfg1, Rpp30, Gpr149, Adamts2,
Fat1, Unc45b, Sarnp, Nsun4, Rnd3, Sars2, Rab9b, Lvrn, Cntn2, Atp1b3, C19ORF38, Gpx3, RPS4Y1, Clec11a, Ggps1, LOC390937, Cdc7, Usp9x, Ubr1, Pdcl3, TPD52L3, Lypd6b, DYNLT1, Cdx4, Fam181b,
En1, Ppl, Cyp20a1, Rps20, Or4b1, Stag2, Gabrq, Th, Dusp22, Sirt1, Serpine1, Chat, Ankrd44, Gemin8, Mrap2, Gdf3, Peg3, Polg2, Hnf1a, Ttyh2, Phtf1, Chrdl1, Wrn, Tmem86b, Mms22l,
Usp6nl, Cecr2, Tnks, Tmie, Dtwd2, Il1f10, Col18a1, Il1rl1, Arhgef10, Drc3, Irx4, Prmt2, Dgkk, Pex6, Banf1, Abca2, Ap1m2, Lrriq4, Adsl, Me1, Btbd2, Helb, Cited1, Cenpl, Rhcg,
Rps6, Rimklb, Ascl1, Nr0b1, Antkmt, Cdv3, Maoa, Atp6v1g3, Trhr, Lonp2, Slc7a6, Tmco6, C1ORF112, Ache, Cxxc4, Wdr41, Drd5, Zfp93, Sf3b4, Pard3b, Gdpd2, Calcb, Hjv, Zik1, Nek3,
Senp8, Nhej1, Tasp1, Pbk, Igdcc4, Gip, Anapc1, C8a, Arhgef15, Cygb, Atp6v1b1, Mecp2, Gpsm1, Rhbdl2, Hibch, Npnt, Ube3d, Begain, Usp47, Scamp1, Nenf, Cbr1, Ndufb4, Spats1, Vma12,
Aktip, Wt1, Bnc2, Tfcp2l1, Apoh, Crybb2, Ndn, Ephb1, Neurod4, Crispld2, Rac3, Upk2, Bfsp1, Tpra1, Mutyh, Glis2, Traf1, Lilrb4a, Wnt2, Gpc5, Sall2, Klhl1, Nipbl, Barhl1, Pcsk1n,
Awat2, Ccdc87, Tmx4, Top1mt, Lpcat1, Apobec2, Ninl, Pkmyt1, Evi2a, Rnaseh2c, Fermt1, C5ORF63, Hoxa2, Npas1, Sdf2, Paip2b, Spem1, Zfp92, Or8i2, Spag11b, Crygb, Sema6a, C6ORF201, Pomt1, Mettl13,
Ifrd2, S1pr2, Itga9, Peds1, Nfkbib, Tcf7l1, Tsr2, Washc4, Ruvbl2, Pnck, C3ar1, Sema3f, Rpgrip1l, Tsks, Zfp551, Irx3, Vegfb, ZNF483, RNF113A, Lpcat2, Gpaa1, Krt14, Adgrg1, Slc18a3, Nsmaf,
Rwdd1, Gjd3, Tyr, Wnt10b, Map3k2, ACSM2A, Rel, Sun3, Brix1, Bche, Fen1, PCDHGB3, Rcl1, Gnat1, Plin5, Hsdl1, Krt79, Ppp1r3g, Pax5, Rft1, Tusc1, Crygn, Hes6, Plcxd3, Alkbh6,
Baz2b

Down-regulated or lower (300):
Acss3, Acvr1c, Aldh3b1, Alg3, Alg9, Alpk3, Ankrd28, Anxa13, Ap3b1, Apcs, Arf6, Arg1, Arhgef16, Arid5a, Arl6, Asb9, Asf1b, Rad54l, B3gnt7, Bbs1, Bcl3, Birc3, Btk, C10ORF62, C12ORF60,
C12ORF66, C17ORF53, C1d, C1ORF85, C1qtnf7, C20ORF141, C20ORF173, C22ORF23, C2ORF57, C2ORF88, C4ORF17, C4ORF22, C9ORF40, Carm1, Ccdc117, Ccdc182, Ccnb2, Ccnj, Ccs, Cd46, Cd79a, Cd79b, Cdca7, Cenph, Cetn3,
Chek1, Ciao3, Cimip2b, Cinp, Clcn1, Cldn9, Clec12a, Clec4g, Clybl, Cnga4, Cnot6l, COMMD3-BMI1, Coq8b, Cpa3, Crtc2, Cryba4, Ctxn2, Cxcl10, Cxcl5, Cybb, Dapk2, Dapl1, Ddx3y, Dpm3, Dpyd,
Dram1, Dus4l, Dusp4, Efcab7, Ehd2, Emd, Entpd5, Esyt3, Exosc4, Fam167a, Fam53a, Fanci, Fars2, Filip1, Fmnl3, Fosl1, Fxyd1, Fzd2, G6pc1, Gabpb2, Galnt4, Gas2l1, Gemin5, Gml, Gp6,
Gpr4, Grb7, Greb1l, Grhl2, Gsto2, Gsx1, Gtf2a2, Hacd4, Haus1, Hebp2, Hes1, Hmgb4, Hnrnpf, Hoxb6, Hscb, Hsd17b14, Hsf2, Htr2b, Il4, Inhbc, Itga1, Jmjd4, Kcnk7, Kcp, Kdm4d,
Klhl3, Klhl32, Klhl34, Klrb1, Kprp, Krt32, Lair1, Lama4, Lefty2, Lep, Lipg, LOC102288414, Loxl1, Lypd3, Magt1, Mapk1ip1l, Mc2r, Mcm4, Med7, Mettl22, Mfsd11, Mfsd12, Mia2, Mier2, Mkrn1,
Mmrn1, Morn3, Mpg, Mpzl3, Mrps18c, Mrps23, Msrb3, Mtx2, Myh3, Mylpf, Myod1, Nalcn, Nars2, Nck2, Nectin2, Nek8, Neurl2, Nfia, Nrarp, Nsun6, Nubp2, Nudt6, Obscn, Or10q1, Or2t6,
Or4m1, Or8d4, Otog, Otor, Pag1, Pck1, Pdik1l, Pex11a, Pgap1, Phf21b, Phf7, Phox2a, PIH1D3, Pkd1l2, Pla2g3, Plac1, Pnliprp1, Poc1a, Poglut2, Ppih, Ppp1ca, Ppy, Prelid2, Prf1, Prkab1,
Prox1, Prph2, Prr14, Prss22, Psmd8, Psmg3, Ptcra, Ptgs2, Qprt, Ramp2, Rassf7, Rbpms2, Rcc1l, REG1A, Reg3g, Rfx2, Rfx3, Rfxank, Ripk3, Zfp36, Rnf144a, Rnf2, Rnf41, Rpa3, Rpl3l,
Rtn4rl1, S100a8, Scarf2, Sebox, Selenov, Senp1, Serpinb12, Sh3rf3, Shmt1, Sim1, Slc16a10, Slc25a32, Slc25a35, Slc25a44, Slc26a2, Slc2a4, Slc35f4, Slc44a3, Slc4a1, Slc5a9, Smtnl2, Snap29, Socs3, Spast, Spef2,
Sptlc3, Srpk3, Srsf11, Sspn, Stxbp2, Surf6, Syce3, T, Taf12, Tap2, Tapbpl, Tarm1, Tars1, Tbc1d1, Tbck, Tent5b, Tfap2d, Thsd4, Tiparp, Tlr9, Tmem161b, Tmem183a, Tmem209, Tmem52, Togaram2,
Tpm3, Triobp, Tspan10, Ttl, Ttll10, Twf2, Twsg1, Tyrobp, Uba1, Ulbp1, Upf2, Utp15, Utp18, Vkorc1, Vps54, Wdr74, Ybx1, Yes1, Yipf5, Ypel1, Zfp263, Zfp3, Zfp428, ZNF799, Zxdc
